# Prrx2 (paired related homeobox 2)

Organism: Mus musculus
Source: TFLink, small-scale evidence

Targets (2):
- Serpine2 (serine (or cysteine) peptidase inhibitor, clade E, member 2): inferred by curator [TRRUST]; PMID 12713735, 29087512
- Tnc (tenascin C): inferred by curator [TRRUST]; PMID 29087512, 11244566
